# spondylo-ocular syndrome

Organism: Homo sapiens
Source: GenCC gene-disease validity submissions

Genes (1):
- XYLT2 (xylosyltransferase 2): strong (autosomal recessive, Labcorp Genetics (formerly Invitae)) PMID:26027496 PMID:26987875; supportive (autosomal recessive, Orphanet) PMID:26027496; strong (autosomal recessive, G2P) PMID:26027496 PMID:26987875; strong (autosomal recessive, PanelApp Australia) PMID:26027496 PMID:26987875

Identifier: MONDO:0011604
